Prokineticin family (PROK)
Homo sapiens, HGNC gene groups

References: PMID:29537336.

Identifier: HGNC group 2243

Members (2):
- PROK2 (prokineticin 2)
- PROK1 (prokineticin 1)
